# Nrf1 (nuclear respiratory factor 1) (part 2 of 3)

Organism: Mus musculus
Source: UniBind robust binding sites
Method: ChIP-seq peaks with a well-placed motif match, within 1000 bases of a transcription start site; from most of the collection's experiments

Genes with a site, most supported first, continued:
Hmox2, Mgrn1, Alg1, Hapstr1, Clec16a, Socs1, Rsl1d1, 2610020C07Rik, Ercc4, Cep20, Mzt2, Ppm1f, Sdf2l1, Rimbp3, Crkl, Klhl22, ENSMUSG00000116777, AA914427, Dgcr6, Zdhhc8, Ranbp1, Trmt2a, Dgcr8, Gnb1l, Rtl10,
Hira, Mrpl40, Yeats2, Abcc5, Magef1, Map3k13, 1300002E11Rik, Tmem41a, Acap2, Bdh1, Gm15743, Dlg1, Tfrc, Tnk2, Sec22a, Lrrc58, Gsk3b, Cox17, ENSMUSG00000095464, Zdhhc23, Cd47, ENSMUSG00000022639, Senp7, Nit2, ENSMUSG00000097876,
Chmp2b, Rbm11, Btg3, Mrpl39, Mrps6, Slc5a3, Gm49711, Hlcs, Pigp, Ttc3, Dyrk1a, ENSMUSG00000116822, Psmg1, Hmgn1, Get1, Lca5l, Prdm15, Gm49797, Serac1, Gtf2h5, Dynlt1b, Dynlt1f, ENSMUSG00000023809, Prdm9, Chd1,
Lnpep, Hcfc1r1, Thoc6, Flywch2, Elob, Abca3, Abca17, Pgp, Pkd1, Tsc2, Nthl1, Jpt2, Ift140, Cramp1, Unkl, Tsr3, Gnptg, Ube2i, Lmf1, Chtf18, Rpusd1, Haghl, Ccdc78, Wdr90, Mettl26,
Rab40c, Gm16278, Rab11fip3, Dusp1, Atp6v0e, Ggnbp1, Uqcc2, Nudt3, Gm49741, Rps10, ENSMUSG00000087387, Gm49804, Pacsin1, Ilrun, Bltp3a, Taf11, Anks1, Def6, Rpl10a, Gm49889, Lhfpl5, Srpk1, Mapk14, Srsf3, Gm16196,
Cmtr1, Btbd9, Gm50240, Ndufv3, Hsf2bp, Rrp1b, Brd4, Gm26549, Hnrnpm, Angptl4, Cd320, Kifc1, Slc39a7, Rxrb, Gm20427, Brd2, H2-DMa, Tap1, Psmb9, Rnf5, Atf6b, Zbtb12, Neu1, Lsm2, ENSMUSG00000073415,
Vars1, Csnk2b, Gpank1, Bag6, Prrc2a, Gm17705, Atp6v1g2, Nfkbil1, Ddx39b, Gm22589, Cchcr1, Tcf19, Vars2, 2310061I04Rik, Gm16279, Mrps18b, Ppp1r10, Abcf1, Trim39, Ppp1r11, Mrps18a, Polr1c, Yipf3, Cul7, Mea1,
Klhdc3, Ppp2r5d, Cnpy3, Ubr2, Frs3, Gm21981, Tfeb, Pot1b, Plin3, Uhrf1, Ptprs, Catsperd, Ndufa11, Vmac, Mllt1, Slc25a23, Rab12, Smchd1, Ndc80, Mettl4-ps1, Ehd3, Memo1, Slc30a6, Ttc27, Strn,
Map4k3, ENSMUSG00000054957, Eml4, Ttc7, 4833418N02Rik, Ppp1r21, Crem, Mtpap, Zfp438, Arhgap12, Wac, ENSMUSG00000117505, Thoc1, Osbpl1a, Mapre2, Galnt1, Pik3c3, Wdr33, Etf1, Sil1, Gm50149, Pura, Zmat2, Taf7, Diaph1,
Hdac3, Rell2, Fchsd1, Yipf5, Dtwd2, Gm16283, Srfbp1, Phax, Aldh7a1, Slc12a2, Isoc1, Pcyox1l, Grpel2, 1500015A07Rik, Nars1, Afg3l2, 4930503L19Rik, Stard6, Mbd2, Mex3c, Me2, Ska1, BC031181, Gm50313, Dym,
Smad7, Gm20544, Pias2, Mbp, Cyb5a, ENSMUSG00000024869, Gm16312, Nudt8, 4833408A19Rik, Ndufv1, Cdk2ap2, Aip, ENSMUSG00000117718, Top6bl, Brms1, LOC132660285, Yif1a, Snx32, Rela, Map3k11, Pcnx3, Frmd8, Tigd3, Znhit2, Gpr137,
Bad, Fkbp2, Otub1, Nxf1, Eef1g, Gm50321, Fads1, Vps37c, Ccdc86, Fam111a, D030056L22Rik, Klf9, Fxn, Ak3, Jak2, Atad1, Pten, Rpp30, Fgfbp3, Exoc6, Slc35g1, Tbc1d12, Sorbs1, Lcor, Frat2,
Zfyve27, Pyroxd2, Dnmbp, Bloc1s2, Ndufb8, Nfkb2, 4833438C02Rik, Psd, Slc68a1, Cnnm2, Nt5c2, Taf5, Slk, Sfr1, Xpnpep1, Add3, Pdcd4, Rab11fip2, ENSMUSG00000091378, Prdx3, Grk5, Rpp38, Meig1, Sephs1, Rsu1,
Gm13270, Mllt10, Otud1, Enkur, Thnsl1, Abi1, Yme1l1, Mastl, Spopl, Nrarp, Tor4a, Tubb4b, Cysrt1, Abca2, Paxx, C8g, Fbxw5, Tmem141, Camsap1, Qsox2, Egfl7, Gm20532, Agpat2, Surf6, Med22,
Rpl7a, Gm23969, Surf4, Stkld1, Rexo4, Cacfd1, Brd3, Rxra, Ralgds, Ttf1, Endog, Sh3glb2, Dolpp1, Tor1b, Nup214, Uck1, Golga2, Swi5, Bbln, Ptges2, Eeig1, Psmd5, Mrrf, Rbm18, Pdcl,
Rabgap1, Strbp, Nek6, Wdr38, ENSMUSG00000085755, Orc4, Mbd5, Arl6ip6, Prpf40a, Gpd2, ENSMUSG00000054181, Tank, Phospho2, Cfap210, Ssb, Dcaf17, Mettl8, Metap1d, Ola1, Atf2, ENSMUSG00000052371, Hnrnpa3, Gm24574, Ube2e3, Celf1,
Madd, Ckap5, Harbi1, Atg13, Pex16, Ldlrad3, Nat10, Cd59b, Cstf3, Eif3m, Slc12a6, ENSMUSG00000096764, Zfp770, G630016G05Rik, ENSMUSG00000086328, Srp14, Rad51, Rtf1, Tmem87a, Ganc, Cdan1, Mapda, Lcmt2, Map1a, Ppip5k1,
Mfap1b, Wdr76, Mfap1a, Spg11, Sord, Shf, ENSMUSG00000081219, Bloc1s6, Bloc1s6os, Ciao1, Tmem127, Zfp661, Mtln, Bub1, Tmem87b, Vps16, Pced1a, Ptpra, Ddrgk1, Cenpb, Rnf24, Tmx4, Ndufaf5, Esf1, Macrod2,
Kif16b, Kif16bos, Rrbp1, Gzf1, Napb, Pygb, Csnk2a1, ENSMUSG00000079001, Commd7, E2f1, Gss, ENSMUSG00000085010, Edem2, Cep250, Cpne1, Rbm12, Gm28036, Rab5if, 5430405H02Rik, Fitm2, ENSMUSG00000053353, Ttpal, Ncoa5, Zfp334, Ddx27,
Spata2, Snai1, Cebpb, Mocs3, Dpm1, ENSMUSG00000093752, Zfp64, Zfp217, Rbm38, Gm20490, Gnas, Taf4, 4921531C22Rik, Psma7, Ss18l1, Adrm1, Cables2, Ogfr, Gid8, Zbtb46, Zfp512b, Rgs19, Pex2, Mrps28, Ythdf3,
Mtfr1, Pde7a, Hps3, Tnik, Rpl22l1, ENSMUSG00000103827, ENSMUSG00000065361, ENSMUSG00000102505, Phc3, Skil, Zmat3, Pik3ca, Ttc14, Dcun1d1, ENSMUSG00000085655, Mccc1, Mccc1os, Cetn4, Bbs12, Gm43439, Hspa4l, Elf2, Ndufc1, Maml3, Spart,
Pfn2, Mbnl1, Gmps, Tiparp, 4931440P22Rik, ENSMUSG00000103620, Schip1, Golim4, Plrg1, Tmem131l, Mnd1, ENSMUSG00000074513, Lrba, Mettl25b, Isg20l2, 1700113A16Rik, Syt11, ENSMUSG00000078684, Ash1l, Dap3, Clk2, Scamp3, Krtcap2, Trim46, Zbtb7b,
Cks1b, Shc1, Pygo2, Pmvk, Ltap1, Ubap2l, Gm53012, Dennd4b, Chtop, Them4, Pip5k1a, Lysmd1, Scnm1, Acp6, Chd1l, Gm43075, Prkab2, Pde4dip, Tent5c, ENSMUSG00000053957, Man1a2, Trim33, Dclre1b, Ap4b1, Gm43064,
Lrig2, ENSMUSG00000105659, Wdr77, Atp5pb, Gm42890, Dram2, Cept1, Ahcyl1, Gstm4, Amigo1, Taf13, Stxbp3, Snx7, Alg14, Abcd3, Usp53, Mettl14, Snora24, ENSMUSG00000104960, Larp7, Zgrf1, Gar1, Pla2g12a, Rpl34, Gm42997,
Ppa2, Gm43254, Trmt10a, Mttp, Tspan5, Gtf2b, Selenof, Hs2st1, Syde2, Ssx2ip, Rabggtb, ENSMUSG00000065463, Gm43400, Negr1, ENSMUSG00000085084, Plekhf2, Tmem67, Rbm12b2, Rbm12b1, Otud6b, Tmem64, Osgin2, Rmdn1, Usp45, Coq3,
Tzmp1, Dnaja1, Mir207, Atp8b5, Rusc2, Spag8, Zbtb5, 1700055D18Rik, Slc25a51, Trmo, Anp32b, Coro2a, Tex10, Abca1, Slc44a1, Tmem245, Ptpn3, Txn1, Ptgr1, E130308A19Rik, Cdk5rap2, Tle1, C630043F03Rik, Cntln, Dennd4c,
Klhl9, Gm26566, Tusc1, Mysm1, ENSMUSG00000086251, Usp1, Alg6, E130102H24Rik, Mier1, Dnai4, Oma1, Pars2, Czib, Btf3l4, Ttc39a, Ttc39aos1, Stil, Atpaf1, ENSMUSG00000028698, Mutyh, Toe1, Slc6a9, Kdm4a, Gm12866, P3h1,
AU022252, Ppih, Ppcs, Zmynd12, Scmh1, Nfyc, Trit1, Akirin1, Gm12915, Lsm10, Stk40, Trappc3, Ago1, Zmym6, Phc2, Rnf19b, 1700086P04Rik, Rbbp4, Zbtb8os, Hdac1, Iqcc, Txlna, Khdrbs1, Ptp4a2, 1700003M07Rik,
Sdc3, Epb41, Ythdf2, Gmeb1, Trnau1ap, Phactr4, Dnajc8, Map3k6, Sh3bgrl3, Cep85, Pdik1l, Mtfr1l, Man1c1, Maco1, Tmem50a, Syf2, Nipal3, Srsf10, Fuca1, Gale, Zfp46, Hnrnpr, Luzp1, Zbtb40, Usp48,
Ece1, Mul1, Otud3, Capzb, Akr7a5, Slc66a1, Aldh4a1, Padi2, Sdhb, Atp13a2, Cplane2, ENSMUSG00000078494, Exosc10, Srm, Tardbp, Cenps, Tmem201, H6pd, Gpr157, Slc2a5, ENSMUSG00000087094, Eno1, Errfi1, 1700045H11Rik, Park7,
Vamp3, Thap3, Klhl21, Gm9768, Rpl22, A430005L14Rik, Rer1, Morn1, Mib2, Fndc10, Ssu72, Dvl1, Fam133b, Gm43017, Krit1, Ankib1, Akap9, Adam22, Dbf4, Slc25a40, Napepld, Gm43566, Agap3, ENSMUSG00000104190, Smarcd3,
Prkag2, Galnt11, ENSMUSG00000054116, Rbm33, Dnajb6, ENSMUSG00000053121, Tyms, Mapre3, ENSMUSG00000106229, Ost4, Cad, Zfp513, Prr14l, Fam53a, ENSMUSG00000097271, Slbp, ENSMUSG00000106834, Nicol1, Sh3bp2, D5Ertd579e, Evc2, Zbtb49, Lyar, Zfp518b, Cpeb2,
Fbxl5, Gm43182, Qdpr, Dhx15, 9230114K14Rik, Tbc1d1, Rfc1, Apbb2, Gnpda2, Ociad2, Sgcb, Gm43799, Rest, Cenpc1, Dck, Cox18, Rchy1, Thap6, G3bp2, Naaa, Scarb2, Ccng2, Bmp2k, Gm9484, Hnrnpd,
Abraxas1, Gm43514, Ptpn13, Klhl8, Zfp644, Gm28039, Gm43592, Dipk1a, Mtf2, Dgkq, Idua, Fbrsl1, Gm42596, Ulk1, Ttc28, Coro1c, Ung, Mmab, Mvk, ENSMUSG00000081282, Srrm4, Taok3, Pebp1, Ddx54, Rita1,
Cux2, Pptc7, Vps29, Rad9b, Atp2a2, Anapc5, Kdm2b, A930024E05Rik, Gm38102, Kmt5a, Rilpl1, Gm43034, Ubc, Gm10382, Psph, Cct6a, Crcp, Asl, Sbds, Tyw1, Limk1, Baz1b, Ift22, Vgf, Ap1s1,
Srrt, Cops6, Cnpy4, Taf6, Zfp68, Gm42815, Dnaaf5, ENSMUSG00000086873, Sun1, Adap1, Iqce, Gna12, Zfp316, BC030343, Aimp2, ENSMUSG00000079109, Tecpr1, Gm43267, Rnf6, Gtf3a, Lnx2, Polr1d, Hmgb1, B3glct, ENSMUSG00000097321,
Pon2, Sem1, Sdhaf3, Gm26774, Asns, Samtor, Lsm8, ENSMUSG00000106874, Ing3, Snd1, Nrf1, Cep41, Cyren, Wdr91, Ubn2, Luc7l2, Hipk2, Kdm7a, Gm49041, Gstk1, Tpk1, Zfp786, Krabd3, Gm16630, Pals2,
Cycs, 5430402O13Rik, Gm6559, Skap2, Gm44077, Nt5c3, Vmn1r4, Abcg2, Tigd2, Serbp1, Rpia, Rmnd5a, Usp39, Pole4, Hk2, Tet3, Tex261, Dusp11, 4930553P18Rik, Timcc, Pcyox1, ENSMUSG00000101655, Pcbp1, 1600020E01Rik, Cfap92,
Isy1, Cnbp, ENSMUSG00000107798, Copg1, Sec61a1, Gm44430, Iqsec1, Nup210, Hdac11, Slc6a6, Uba3, Trnt1, Arl8b, Thumpd3, Gm43868, Ogg1, Gm15492, Tada3, Arpc4, Jagn1, Tamm41, Tsen2, Mbd4, Ift122, Zfp637,
Hnrnpf, Gm43863, Csgalnact2, Bms1, Erc1, Hdhd5, Atp6v1e1, Bcl2l13, Pex5, Tpi1, Cdca3, Usp5, Mlf2, Cd9, ENSMUSG00000101162, Ndufa9, Rad51ap1, Ferry3, Tigar, Itfg2, Smim10l1, Etv6, Eps8, Strap, Aebp2,
Pyroxd1, Cmas, C2cd5, Etfrf1, Dnai7, Tm7sf3, Klhl42, Caprin2, Rdh13, Zfp524, Fiz1, Gm44973, Zfp329, Zscan22, Zfp446, Mzf1, Ppp5c, Hif3a, Rtn2, Klc3, A930016O22Rik, Relb, Bcam, Gm26600, Gm16174,
Pvr, ENSMUSG00000090075, Zfp428, Erf, Megf8, Lipe, Egln2, Pld3, 2310022A10Rik, Map3k10, Zfp60, Zfp780b, Mrps12, Sars2, Spint2, Zfp30, Zfp27, Mir7668, Zfp14, Zfp382, Capns1, Aplp1, Lin37, Uba2, Pdcd2l,
Gm12758, ENSMUSG00000086526, Uri1, 1600014C10Rik, Gm33989, 2610021A01Rik, Zfp141, Pold1, Vrk3, Zfp473, Akt1s1, Tbc1d17, Mir707, Pnkp, Ptov1, Med25, Ap2a1, Cpt1c, Irf3, Bcl2l12, Kash5, Snrnp70, Ftl1, ENSMUSG00000110350, Bax,
ENSMUSG00000110357, Cyth2, Gm45444, Tmem143, Syngr4, E2f8, Gm2788, Prmt3, Fancf, Svip, Herc2, Gm34121, Mphosph10, Mcee, Tars3, Chaserr, Ticrr, Kif7, Prc1, Rccd1, Man2a2, Whamm, Mesd, Gm49493, Nars2,
C230038L03Rik, Usp35, Kctd21, Aqp11, Acer3, Neu3, Pgm2l1, Gm34821, Ppme1, C2cd3, Coa4, Rab6a, Mrpl48, Plekhb1, Relt, Mrpl17, Akip1, Tmem9b, 4930431P19Rik, Dennd5a, Tmem41b, Ampd3, B430319F04Rik, Eif4g2, Psma1,
Pde3b, 4933406I18Rik, Arl6ip1, Coq7, ENSMUSG00000053081, Usp31, Ndufab1, Plk1, ENSMUSG00000086942, Rbbp6, ENSMUSG00000108452, Sbk1, Mapk3, Ino80e, Hirip3, Tmem219, Maz, Bcl7c, Mir762, Setd1a, Zfp668, Zfp646, Bckdk, Fus, Tial1,
Gm32816, Sec23ip, Gm44672, Ate1, Fam53b, Fgfr2, Ctbp2, Dhx32, Fank1, Glrx3, Gm16201, Ifitm2, Gm45717, Rnh1, Tollip, Ctsd, Tspan32os, Kcnq1ot1, Cdkn1c, Nap1l4, Nadsyn1, Dhcr7, LTO1, Bc1, Camsap3,
Naxd, Cars2, Atp11a, Cul4a, Pcid2, Coprs, Fbxo25, Tdrp, Erich1, ENSMUSG00000074461, Agpat5, Nek3, Ckap2, Ap3m2, ENSMUSG00000054822, Kat6a, Gpat4, ENSMUSG00000103925, Golga7, Gm45412, Pomk, Thap1, Rab11fip1, Mak16, Gtf2e2,
ENSMUSG00000049476, Fgf20, Micu3, Mir7666, Ufsp2, Cfap96, Cdkn2aip, ENSMUSG00000110624, Spcs3, Sap30, Msmo1, Tmem192, Gm45242, Hapln4, Kxd1, Isyna1, Ssbp4, ENSMUSG00000080058, Ccdc124, Ocel1, Mrpl34, Zfp882, Zfp617, Ap1m1, Prmt9,
Slc10a7, Rbmxl1, Otud4, Smarca5, Scoc, Dnajb1, Mir8111, Farsa, ENSMUSG00000118643, Vps35, Orc6, Dnaja2, Neto2, Mir8109, Siah1a, ENSMUSG00000074178, N4bp1, ENSMUSG00000098434, Tent4b, Lpcat2, ENSMUSG00000109669, Gnao1, Gm30606, Polr2c, Cnot1,
4930513N10Rik, Cklf, Tradd, Fbxl8, Thap11, Zfp90, Utp4, Chtf8, Derpc, Pdf, Wwp2, Fcsk, Exosc6, Znrf1, Zfp1, Gan, Hsbp1, Fbxo31, Aprt, Fanca, Ccsap, Abcb10, Taf5l, Cog2, Fam89a,
Fsaf1, Gnpat, Egln1, Ntpcr, Rbm34, Tmem123, Cfap300, Piwil4, Fut4, Chordc1, Shfl, Tyk2, Kri1, Cdkn2d, Slc44a2, Gm39302, Ilf3, Mir199a-1, Carm1, Spc24, Plppr2, Swsap1, Zfp653, Gm16845, Gm49318,
Elof1, ENSMUSG00000111856, Bbs9, Dpy19l1, Gm47772, Jam3, Zbtb44, ENSMUSG00000111673, Ets1, St3gal4, 4930581F22Rik, Dcps, Rpusd4, Sir2l1, Cdon, Tbrg1, Sc5d, Cbl, C2cd2l, Hyou1, ENSMUSG00000111088, Rps25, Trappc4, Cenatac, Atp5mg,
ENSMUSG00000111082, Zw10, ENSMUSG00000105991, Dlat, Fdxacb1, Cfap68, Sik2, Fdx1, Dmxl2, Etfa, Gm47175, Imp3, Scamp5, Edc3, Neo1, Rplp1, Kif23, Pias1, ENSMUSG00000094201, Aagab, Iqch, Pif1, Ppib, Snx1, Ice2,
Gtf2a2, Adam10, Atosa, Mapk6, 4933433G15Rik, Tmod3, Elovl5, Fbxo9, Cilk1, Eef1a1, Cox7a2, Myo6, Rwdd2a, Pgm3, Mthfs, Morf4l1, Paqr9, Pls1, Pxylp1, Nmnat3, Pik3cb, Nck1, Msl2, Cep63, Anapc13,
Ryk, Dnajc13, Abhd14b, Abhd14a, Parp3, Rrp9, Tex264, Dcaf1, Rbm15b, 6430571L13Rik, Rnf123, Qrich1, Arih2, Prkar2a, Ip6k2, Pfkfb4, Gm38004, Dhx30, Kif9, Klhl18, Mlh1, Epm2aip1, Stt3b, Azi2, Golga4,
Dlec1, 5830454E08Rik, Nktr, Pomgnt2, ENSMUSG00000111873, Exosc7, Zdhhc3, Limd1, Ppp2r3d, Ccdc22, Gm36995, Syp, Suv39h1, Gm6787, Rbm3, Rbm3os, Tbc1d25, Ebp, Dynlt3, 1810030O07Rik, Ddx3x, Jade3, Araf, Syn1, Nkrf,
Xiap, Elf4, Rbmx2, Pabir2, Zfp449, Mmgt1, Htatsf1, Tmem185a, Xlr3a, Gm20455, Xlr3b, Emd, Lage3, Dkc1, Prkx, Prrg1, Tab3, Pola1, Arhgef9, Pja1, Foxo4, Nono, Pin4, Rps4x, Ftx,
ENSMUSG00000099126, Magt1, Nxf2, Radx, Prps1, Acsl4, Vcf2, Huwe1, Iqsec2, Rps6ka3, Eif1ax, Pdha1, Txlng, Syap1, Zrsr2, Ofd1, Trappc2, Sgk3, Mcmdc2, Cops5, Cspp1, Slco5a1, Fam135a, Gm37580, Adgrb3,
Gm9884, Ptp4a1, Khdrbs2, Zfp451, Dst, Bend6, Amer3, ENSMUSG00000045815, Arhgef4, Smim39, Hs6st1, Uggt1, Actr1b, ENSMUSG00000103531, Lonrf2, Mrps9, ENSMUSG00000041878, Tgfbrap1, Ormdl1, Pms1, Gm28778, Ankrd44, Boll, Plcl1, Kctd18,
Cflar, Raph1, Adam23, Fastkd2, Mdh1b, Klf7, Ccnyl1, 2810408I11Rik, Erbb4, Fn1, Apol7d, Mreg, ENSMUSG00000093843, ENSMUSG00000110712, Tuba4a, Resp18, Slc4a3, Cul3, Slc19a3, Daw1, Pid1, Agap1, Ndufa10, Capn10, Bok,
Ppip5k2, Gin1, Dsel, Ddx18, Mcm6, Slc41a1, Tmcc2, Ppp1r15b, Gm26616, Plekha6, Zbed6, Zc3h11a, Btg2, Adipor1, Klhl12, Gm37935, Lgr6, Gpr25, Gm26781, Smg7, Gm46246, Cacna1e, Soat1, Ankrd45, Dnm3,
ENSMUSG00000066752, Mael, Dedd, Igsf8, Fmn2, Cox20, ENSMUSG00000086350, Cdc42bpa, Psen2, Gm31728, Sde2, Gm5533, Trp53bp2, ENSMUSG00000073482, Eprs1, ENSMUSG00000097261, Gm23153, ENSMUSG00000106474, Flvcr1, ENSMUSG00000097845, Slc30a1, 1700034H15Rik, Syt14, Cd34, A330023F24Rik,
Gm16897, Cnksr3, Lats1, Aig1, Map7, Raet1e, H60b, Ccn2, Epb41l2, ENSMUSG00000111950, Rnf146, Gm30698, Ncoa7, Calhm6, Slc60a2b, ENSMUSG00000097890, Slc16a10, Sec63, Prdm1, Popdc1, Ranbp2, Lrrc20, D830039M14Rik, Atoh7, Sirt1,
Reep3, Ank3, ENSMUSG00000037747, ENSMUSG00000112870, Gnaz, Bcr, Snrpd3, Gucd1, Adarb1, Gm30400, Shc2, Gm47163, Fgf22, Med16, ENSMUSG00000095023, Midn, Efna2, Rps15, Pcsk4, Reep6, Lingo3, Zbtb7a, Eef2, Hmg20b, Mfsd12,
Glt8d2, Eid3, Slc41a2, Washc4, 1500009L16Rik, Nuak1, Gm47962, Ric8b, Cry1, Tmpo, Nedd1, Amdhd1, Ccdc38, Tmcc3, Gm47725, Atp2b1, Gm34921, Rlig1, Tmtc2, Gm15663, Ptprr, Lrrc10, Gm15910, Rxylt1, Slc16a7,
Atp23, Gm47972, R3hdm2, Lrp1, Naca, Coq10a, Gm29585, Ikzf4, Lif, Nefh, Adcy1, Igfbp3, ENSMUSG00000101841, Ppp3r1, Sertad2, Lgalsl, Gm12037, Ugp2, Gm12043, Usp34, Sanbr, Cfap36, Sptbn1, Gm8098, Cimip6,
4930524B15Rik, Tenm2, Gabrb2, Ccnjl, Trim7, Gm16170, Rasgef1c, Canx, Zfp879, Zfp454, Zfp354b, Aff4, Lyrm7, Larp1, Rnf187, Pld6, Rai1, Kcnj12, Epn2, Lrrc75a, Zfp287, Zfp286, Rangrf, Slc2a4, Bcl6b,
Bacc1, Arrb2, Derl2, Mis12, Slc13a5, ENSMUSG00000086951, Ube2g1, Camkk1, 4732414G09Rik, Ncbp3, Aspa, Gm49340, Spata22, Rap1gap2, Ovca2, Rilp, Inpp5k, Myo1c, Liat1, Glod4, Mrm3, Bhlha9, Git1, Rpl23a, ENSMUSG00000065676,
Spag5, Nlk, Nos2, Cdk5r1, Ddx52, Ppm1e, ENSMUSG00000099291, ENSMUSG00000104856, Mks1, ENSMUSG00000018378, Mrps23, Coil, Tob1, Mycbpap, ENSMUSG00000089404, Samd14, Nxph3, ENSMUSG00000085578, 4833417C18Rik, Skap1, ENSMUSG00000075586, Kpnb1, Thra, Gjd3, Smarce1,
Tubg2, Cntnap1, Ccr10, Etv4, ENSMUSG00000085594, Gjc1, Arhgap27, Tanc2, Ftsj3, Psmc5, Kpna2, Cacng4, ENSMUSG00000087184, Cep112, Wipi1, Nherf1, Tmem94, Caskin2, Sphk1, Sphkos, Rhbdf2, Snhg16, Snord1c, Tmc8, Gaa,
Baiap2, Gm11767, Cep131, Tex19.1, Fn3krp, Wdcp, Ubxn2a, Klhl29, Hs1bp3, Vsnl1, Rock2, Slc66a3, Cimip5, Zfp996, 1700030C10Rik, Mboat2, 2900060N12Rik, Pxdn, Tmem18, Lamb1, Hdac9, Snx13, Dock4, Zfp277, Dnajb9,
Mir5627, Stxbp6, Cfl2, ENSMUSG00000113209, Rpl10l, L2hgdh, Dmac2l, Gpr135, Rtn1, 4930447C04Rik, Six6, Gm26709, Kcnh5, Plekhg3, Mir5135, Sptb, Tmem229b, Pigh, Gm26796, Slc8a3, Rbm25, Psen1, Fam161b, Coq6, Rnf113a2,
Ltbp2, Acyp1, Zc2hc1c, Flvcr2, Galc, Gm47439, Gm26839, Ppp4r3a, D130020L05Rik, Chga, Cox8c, Prima1, Syne3, Bcl11b, ENSMUSG00000097847, Cyp46a1, Evl, Gm16596, Begain, Eif5, Mark3, 2810029C07Rik, Tmem179, Nudt14, Ptprn2,
Sp4, Net1, Gli3, ENSMUSG00000097806, Cdk13, Zscan26, ENSMUSG00000105014, H2ac15, H2bc15, ENSMUSG00000105580, Prss16, H2bc12, H2ac12, ENSMUSG00000104608, H2bc11, H2ac11, ENSMUSG00000105433, H2bc8, H2ac8, ENSMUSG00000104771, H2bc4, H2ac6, ENSMUSG00000104997, D130043K22Rik, Nrsn1,
Slc22a23, Ssr1, Snrnp48, Bloc1s5, Gm47400, Tfap2a, Gm47067, Elovl2, Gmpr, Ninj1, Bicd2, Fbxw17, Gm32834, Sfxn1, Gprin1, Prr7, Pdlim7, Fam193b, Ddx46, Spock1, Gas1, Gm48488, Fbp2, Scamp1, F2r,
Mccc2, Ocln, Pik3r1, Mast4, Ankrd55, Plpp1, ENSMUSG00000074650, Paip1, Abhd6, Cfap20dc, 4930455B14Rik, Gm5087, Synpr, Gm47794, Ngly1, Rtraf, Dnajc9, Mrps16, Ap3m1, Adk, Kat6b, Appl1, Tasor, Wnt5a, Bap1,
Phf7, 1700024G13Rik, Mapk8, ENSMUSG00000089901, Ap5m1, Exoc5, Gm37194, Ccnb1ip1, Hnrnpc, Rnf212b, Sdr39u1, Fgf9, Shisa2, Tnfrsf19, ENSMUSG00000115627, Ebpl, Rnaseh2b, Neil2, Kif13b, Extl3, Fzd3, Trim35, 1700001G11Rik, Nefl, Ccar2,
Polr3d, Mir320, Lrch1, Tsc22d1, Enox1, Pcdh17, Pcdh9, Klf12, Slain1, ENSMUSG00000093192, Pou4f1, Mir17hg, Sox21, Sox21os1, Ipo5, Zic5, Ggact, 4930594M22Rik, Amacr, Cdh10, ENSMUSG00000084873, Myo10, Otulinl, Ctnnd2, Ankrd33b,
Gm49300, Marchf6, ENSMUSG00000115070, Oxr1, Gm26684, Mtbp, Mrpl13, Zfp572, Khdrbs3, Ccdc166, Mapk15, Plec, Lrrc24, Foxred2, Eif3d, Ift27, Gm49694, Sh3bp1, Gm49510, Kdelr3, Tab1, Srebf2, Septin3, Wbp2nl, Mov10l1,
Plxnb2, Shank3, Yaf2, Slc38a1, Slc38a2, Dazap2, ENSMUSG00000097093, Hoxc13, Gtsf1, Zfp263, Glis2, Ppl, Sec14l5, Eef2kmt, Abat, Nubp1, Snn, ENSMUSG00000076258, Zc3h7a, Bmerb1, Ifitm7, Abcc1, Ube2v2, Pkp2, Fgd4,
Slc7a4, Prodh, Gp1bb, B3gnt5, Map6d1, ENSMUSG00000116913, Psmd2, 2510009E07Rik, Fgf12, Xxylt1, AV205837, Wdr53, Fbxo45, Fam162a, Mix23, Cfap44, Nfkbiz, ENSMUSG00000097896, Cldnd1, Arl6, 4930547E14Rik, Gbe1, Robo1, Olig1, ENSMUSG00000065811,
Son, Gart, Clic6, Vps26c, Tfb1m, 1700102H20Rik, Ldhal6b, Dynlt1c, Ezr, Cep43, Pde10a, Igf2r, Wtap, Smoc2, Psmb1, Pdcd2, Zfp760, Zfp40, Paqr4, 9530082P21Rik, Rps2, Snora64, Snora78, ENSMUSG00000090101, Hagh,
Fahd1, Baiap3, Rhbdl1, Mcrip2, Prr35, D630044L22Rik, Phf1, Gm50295, Rab44, Gm50245, Abcg1, ENSMUSG00000089622, Pdxk-ps, ENSMUSG00000097305, Wiz, ENSMUSG00000092512, AA388235, Nelfe, Skic2, Mpig6b, Ly6g6c, Abhd16a, D17H6S53E, Gm20522, Tubb5,
Dhx16, ENSMUSG00000049832, Gnl1, Prr3, Rpp21, H2-M5, Slc29a1, Foxp4, Apobec2, Kif6, Zfp119a, Zfp959, Fsd1, Rfx2, Khsrp, Fbxl17, Pja2, Ndufv2, Lama1, L3mbtl4, Clip4, Alk, Ypel5, Arhgef33, Gm10190,
ENSMUSG00000117431, Prkce, Ston1, Gtf2a1l, Bambi, Jcad, Zeb1, ENSMUSG00000063087, Epc1, Mir1893, Gm28529, Ankrd29, Kctd1, Rnf138, Asxl3, Nol4, Nrep, Gm10549, Reep2, Egr1, Nrg2, Tmco6, Dnd1, 3222401L13Rik, Pcdhgb4,
Pcdhgb5, Gm26672, Mcc, Kcnn2, Ap3s1, Atg12, Snx24, Gramd2b, Prrc1, ENSMUSG00000086607, Ppargc1b, Arhgef37, Mir143, Txnl1, Fech, Nedd4l, ENSMUSG00000114210, Pmaip1, Elac1, Smad2, Ark2c, Zfp407, 1810055G02Rik, Gm36608, Kmt5b,
Gstp1, Rce1, Ctsf, ENSMUSG00000118263, Drap1, AI837181, Ap5b1, Syvn1, Majin, ENSMUSG00000052188, Macrod1, Syt7, Lrrc10b, Vwce, Ms4a13, 4930526L06Rik, Trpm3, Entrep1, Pip5k1b, ENSMUSG00000117979, Kank1, Rnls, Pank1, Hectd2, Noc3l,
Cc2d2b, Tm9sf3, Avpi1, Crtac1, Ldb1, Nolc1, Borcs7, Ina, Neurl1a, Gm50281, 4833407H14Rik, Dusp5, Gm50394, Shoc2, Bbip1, Gpam, ENSMUSG00000118099, Tdrd1, 4930449E18Rik, Atrnl1, Cacul1, ENSMUSG00000092655, Nanos1, Nudt5, Cdc123,
Sfmbt2, 4930426L09Rik, Pip4k2a, Armc3, ENSMUSG00000056329, Cacna1b, Pnpla7, Mrpl41, Grin1, Sapcd2, Edf1, Bmyc, Kcnt1, Ubac1, Pmpca, Entr1, Dipk1b, Gm22879, Fam163b, Setx, Tbc1d13, Spout1, Lrrc8a, ENSMUSG00000100747, Tor1a,
ENSMUSG00000050592, St6galnac6, Gm38389, Rc3h2, Lhx2, Nr6a1, Arpc5l, ENSMUSG00000084938, 4930555B11Rik, Cd302, Dpp4, Fign, Galnt3, Gm28638, Klhl23, Tlk1, Slc25a12, Cdca7, Plekha3, ENSMUSG00000105724, Zfp385b, Gm13661, Dnajc10, Ube2l6, Ssrp1,
P2rx3, Tspan18, Trim44, Apip, Pdhx, Caprin1, Cd59a, Tcp11l1, Nop10, Scg5, Cdin1, Gm13977, Spred1, Eif2ak4, Dnajc17, Zfyve19, Spint1, Dll4, Gm14207, Nusap1, Oip5, Zfp106, Pdia3, Catsper2, Slc30a4,
Galk2, Gpat2, Kcnip3, Cpxm1, Slc4a11, Dnaaf9, Atrn, ENSMUSG00000085566, Slc23a2, Gm14051, Chgb, Plcb1, Pak5, Jag1, Btbd3, Flrt3, Snrpb2, Snx5, Mgme1, Pax1dt, Abhd12, Psmf1, Nrsn2, Mcts2, Bcl2l1,
Mapre1, Cbfa2t2, Ahcy, ENSMUSG00000109877, Pigu, Mir695, Mtcl2, Snhg11, Srsf6, L3mbtl1, Dbndd2, Zfp663, Prex1, Gm20431, Peds1, ENSMUSG00000085914, Ptpn1, Nfatc2, Dok5, ENSMUSG00000081344, Spo11, Phactr3, Sycp2, Ppp1r3d, Fam217b,
Slco4a1, Tcfl5, Samd10, Tcea2, Oprl1, Polr3k, Pag1, Ca2, Cyp7b1, Usp13, Afg2a, Nudt6, Gm5148, Slc25a31, Jade1, Mgarp, Sohlh2, Nbea, Wwtr1, Siah2, 4930593A02Rik, Med12l, Gm43570, Plch1, Mlf1,
Ppid, Gria2, Glrb, Fhdc1, Dclk2, Prcc, Mir1905, Gon4l, Rusc1, Efna1, Adam15, Chrnb2, Slc27a3, Ilf2, S100a3, Selenbp1, Gm128, Hormad1, Bola1, H2ac20, ENSMUSG00000106431, H2bc21, Gm42743, Gm20628, H2bc18,
Nudt17, Rsbn1, Rap1a, Cimap3, ENSMUSG00000106093, Slc6a17, Sort1, Gm12523, Henmt1, ENSMUSG00000051638, Vav3, Tram1l1, Ugt8a, Pitx2, Slc9b2, Ube2d3, 4930539J05Rik, Ddah1, Ptgfr, Gm43618, Gipc2, Zzz3, Msh4, Zranb2, ENSMUSG00000105834,
Lrrc40, Gm43362, Tmem68, Tgs1, Rps20, Gm24016, Fam110b, Chd7, Asph, ENSMUSG00000092724, Cfap418, ENSMUSG00000106355, Trp53inp1, Pdp1, 1700123M08Rik, Calb1, Nbn, Fbxl4, ENSMUSG00000107859, Srsf12, Zfp292, C9orf72, ENSMUSG00000084828, Dnajb5, Tesk1,
Tpm2, Hint2, Glipr2, Fbxo10, Exosc3, Foxe1, ENSMUSG00000087383, Nans, Plppr1, Rnf20, Nipsnap3b, Lexis1, Fsd1l, Klf4, Frrs1l, ENSMUSG00000085654, Zkscan16, Ugcg, Bspry, Tmem268, Nfib, Snapc3, Gm11414, Bnc2, Sh3gl2,
Gm49890, Dmrta1, Plaa, Hook1, 9530080O11Rik, ENSMUSG00000085710, Pgm1, Usp24, Dhcr24, Acot11, Shisal2a, Txndc12, Rnf11, Faah, Mast2, Akr1a1, Zswim5, ENSMUSG00000086890, Gm12868, Ybx1, Gm37817, Ccdc30, Foxj3, Hivep3, Ppie,
1700125G02Rik, Gnl2, 5730409E04Rik, Gjb3, Gjb5, Zfp362, Nhsl3, Zbtb8b, Tssk3, Fam229a, Adgrb2, Pum1, Ahdc1, Trnp1, Rps6ka1, Ldlrap1, Il22ra1, E2f2, Hspg2, Fam43b, Pla2g2e, Lrrc38, Dhrs3, Smarca5-ps, Gm13231,
ENSMUSG00000082334, ENSMUSG00000082195, ENSMUSG00000093919, Gm13135, ENSMUSG00000081179, Mthfr, Fbxo44, Fbxo2, Casz1, Clstn1, Pik3cd, Slc25a33, Gm16079, Camta1, Zbtb48, Prdm16, Prdm16os, Ttc34, Pank4, Cfap74, Vwa1, 9430015G10Rik, Gtpbp10, Tmem243, Pclo,
Armc10, Fbxl13, Psmc2, Dnajc2, Cdk5, Fastk, Dpp6, Rnf32, Drc1, Ppm1g, Krtcap3, Yes1, ENSMUSG00000107277, Gm43852, Nsd2, Nat8l, Zfyve28, Cfap99, Fam193a, Add1, Mir7036b, E130018O15Rik, Hmx1, Ablim2, Mrfap1,
ENSMUSG00000088707, Rab28, Gm43020, Smim20, Klhl5, Pds5a, Gabrb1, ENSMUSG00000105489, Commd8, Slain2, ENSMUSG00000052154, Srd5a3, Pdcl2, 4930432L08Rik, Cep135, Gm9958, Ankrd17, Parm1, Septin11, Gm43173, ENSMUSG00000089809, Vamp9, Lin54, ENSMUSG00000088742, Cops4,
ENSMUSG00000087786, Aff1, Hfm1, Gm9850, ENSMUSG00000072769, Rnf212, ENSMUSG00000072762, A430073D23Rik, Gm35315, Chfr, Ankle2, ENSMUSG00000104970, Galnt9, Mn1, 2900026A02Rik, Foxn4, Fam222a, Gm57857, Bicdl1, Gm42853, Ksr2, Fbxo21, ENSMUSG00000088085, Med13l, ENSMUSG00000080412,
Drc10, Tpcn1, Ptpn11, Ppp1cc, Ift81, Ncor2, Bri3bp, Rimbp2, Nupr2, Gm28616, Rhbdd2, Mir7034, Tmem120a, Styxl1, Mdh2, ENSMUSG00000086220, Sap25, Agfg2, Gpc2, Stag3, Gm43720, Fam20c, Prkar1b, Psmg3, Gm26938,
Foxk1, Tmem130, Trrap, Wasf3, Ptprz1, Cadps2, Gpr37, Prrt4, Calu, Ccdc136, Trim24, 8030453O22Rik, Pdia4, Zfp777, ENSMUSG00000092928, Atp6v0e2, 1700026J14Rik, Fam221a, Stk31, Gsdme, Hnrnpa2b1, Cbx3, ENSMUSG00000085412, Lsm5, St3gal5,
Ggcx, Retsat, Elmod3, ENSMUSG00000107440, Ctnna2, B230319C09Rik, Sfxn5, Cct7, Pradc1, Aak1, 2610306M01Rik, H1f10, Gm5577, ENSMUSG00000106591, Kbtbd12, Mgll, ENSMUSG00000097730, Nr2c2, Rybp, Cntn4, Gm15631, Itpr1, Rad18, Vgll4, Timp4,
Mkrn2, Cand2, Rassf4, Rimklb, Lpcat3, Mrpl51, Ncapd2, Gm44247, Cdkn1b, Bcat1, Irag2, Med21, Stk38l, Ccdc91, ENSMUSG00000072660, ENSMUSG00000063171, ENSMUSG00000108148, Tmtc1, Dennd5b, Hspbp1, Nat14, Zfp583, Peg3, Zscan18, ENSMUSG00000109594,
ENSMUSG00000109984, Zfp541, Calm3, Pnma8b, Psg16, ENSMUSG00000086533, Meiosin, Opa3, Ppm1n, Clasrp, Clptm1, Gm16175, Gm19345, Cadm4, Ethe1, Zfp575, Dmrtc2, Lypd4, Zfp526, Prr19, Dmac2, Coq8b, Dyrk1b, Eid2, Catsperg1,
Zfp383, 1700020L13Rik, Wdr62, Clip3, Alkbh6, Nfkbid, Arhgap33os, Kmt2b, Mir3569, Tmem147, Tmem147os, Scn1b, Wtip, Slc7a10, Tdrd12, Ankrd27, Rgs9bp, Plekhf1, ENSMUSG00000092238, Zfp715, Zfp175, Gm44818, Josd2, Izumo2, Scaf1,
Slc6a16, Lin7b, Fut2b, ENSMUSG00000003271, Lmtk3, Grin2d, Kcnc1, Sergef, Gtf2h1, Hps5, Chrna7, Fan1, Tjp1, Igf1r, Fam174b, ENSMUSG00000091890, Polg, ENSMUSG00000108599, LOC118567517, Mesp1, Mesp2, Iqgap1, Wdr73, Pde8a, Sh3gl3,
Gm45089, Picalm, 2310010J17Rik, Gab2, Dgat2, ENSMUSG00000097974, P4ha3, Arhgef17, Pgap2, Nup98, Fhip1b, Gm45885, Trim3, Syt9, Dennd2b, Rnf141, Pik3c2a, ENSMUSG00000108461, Knop1, Iqck, Gpr139, Ubfd1, Ears2, Cacng3, Arhgap17
